actomyosin contractile ring assembly
Rattus norvegicus, Gene Ontology annotations

The process of assembly of a ring composed of actin, myosin, and associated proteins that will function in cytokinesis.

Identifier: GO:0000915
Synonyms: contractile ring assembly; cytokinesis, actomyosin contractile ring assembly
Parent terms: is a assembly of actomyosin apparatus involved in cytokinesis; is a actomyosin contractile ring organization
Child terms with annotated genes: mitotic actomyosin contractile ring assembly (2); actomyosin contractile ring assembly actin filament organization (4)
Aspect: biological process
Evidence codes: IBA biological aspect of ancestor; IEA electronic annotation; ISO sequence orthology; ISS sequence or structural similarity

Genes annotated directly (4):
- Anlnl1 (anillin, actin binding protein-like 1): involved in, IBA
- Pdcd6ip (programmed cell death 6 interacting protein): involved in, ISS; IEA; ISO
- Racgap1 (Rac GTPase-activating protein 1): involved in, ISO
- Rtkn (rhotekin): involved in, IBA

Further genes annotated to more specific terms (4):
- Iqgap2 (IQ motif containing GTPase activating protein 2)
- Gulp1 (GULP PTB domain containing engulfment adaptor 1)
- Plec (plectin)
- Iqgap3 (IQ motif containing GTPase activating protein 3)
